BMI1 (Homo sapiens): relations recorded in MSigDB transcription factor motif sets

BMI1 has its expression controlled by CDX2; CRX; FOXF2; FOXJ2; FOXO1; FOXO3; FOXO4; GCM1; HNF1A; LEF1; NKX2-1; NR1H4; PAX3; PDX1; PITX2; POU3F2; RXRA; RXRB; SP1; STAT3; TFDP1; ZBTB14; ZEB1.